microRNA set: RPL38
Species: Homo sapiens
Database: miEAA, NPInter mature

microRNAs (34):
hsa-miR-103a-2-5p hsa-miR-1231 hsa-miR-1290 hsa-miR-15b-5p hsa-miR-16-1-3p hsa-miR-181b-3p hsa-miR-195-3p hsa-miR-2054 hsa-miR-3145-3p hsa-miR-3159 hsa-miR-3167 hsa-miR-34a-3p hsa-miR-369-3p hsa-miR-374a-3p hsa-miR-374b-3p hsa-miR-374c-5p hsa-miR-410-3p hsa-miR-424-5p hsa-miR-4277 hsa-miR-4302 hsa-miR-487a-3p hsa-miR-496 hsa-miR-497-3p hsa-miR-503-3p hsa-miR-504-5p
hsa-miR-541-3p hsa-miR-582-3p hsa-miR-590-3p hsa-miR-599 hsa-miR-648 hsa-miR-655-3p hsa-miR-670-5p hsa-miR-876-3p hsa-miR-889-3p
